microRNA set: ST7L
Species: Homo sapiens
Database: miEAA, miRTarBase mature

microRNAs (18):
- hsa-miR-7113-5p
- hsa-miR-23a-3p
- hsa-miR-4441
- hsa-miR-3196
- hsa-miR-7154-3p
- hsa-miR-1321
- hsa-miR-3180-3p
- hsa-miR-4731-5p
- hsa-miR-6816-5p
- hsa-miR-4739
- hsa-miR-7515
- hsa-miR-24-3p
- hsa-miR-6754-5p
- hsa-miR-4756-5p
- hsa-miR-4270
- hsa-miR-18a-3p
- hsa-miR-7106-5p
- hsa-miR-3180
